gamma-glutamyl transpeptidase deficiency
Saccharomyces cerevisiae S288C, Alliance of Genome Resources disease annotations

An amino acid metabolic disorder characterized by accumulation of glutathione in the plasma and urine that has material basis in homozygous or compound heterozygous mutation in GGT1 on 22q11.23.

Identifier: DOID:0111257
Synonyms: gamma-glutamyl transferase deficiency; gamma-glutamyltransferase deficiency; Gamma-glutamyltranspeptidase deficiency; GGT1 deficiency; GGT DEFICIENCY; Glutathionuria
Parent terms: is a autosomal recessive disease; is a amino acid metabolic disorder
Evidence codes: IEA electronic annotation

Associated genes (1):
- ECM38 (gamma-glutamyltransferase): implicated via orthology, IEA based on GGT1 (Hsa)
